Compound: RITONAVIR
Species: Homo sapiens
Database: Probes & Drugs

Targets (60):
- HTR1A (5-hydroxytryptamine receptor 1A): cellular pActivity 4.6
- CCKAR (cholecystokinin A receptor): biochemical pActivity 4.89
- TACR2 (tachykinin receptor 2): cellular pActivity 5.82
- SLCO1B3 (solute carrier organic anion transporter family member 1B3): cellular pActivity 5.38
- HTR7 (5-hydroxytryptamine receptor 7): biochemical pActivity 5.05
- SLC10A1 (solute carrier family 10 member 1): biochemical pActivity 4.74
- GAG-POL: inhibitor
- MLNR (motilin receptor): biochemical pActivity 4.92
- TBXA2R (thromboxane A2 receptor): biochemical pActivity 4.74; cellular pActivity 5.33
- OPRM1 (opioid receptor mu 1): biochemical pActivity 4.8; cellular pActivity 4.38
- ABCG2 (ATP binding cassette subfamily G member 2 (JR blood group)): cellular pActivity 4.71
- ADORA3 (adenosine A3 receptor): biochemical pActivity 4.73
- TAS2R1 (taste 2 receptor member 1): agonist
- ALDH1A1 (aldehyde dehydrogenase 1 family member A1): biochemical pActivity 4.4
- GHSR (growth hormone secretagogue receptor): biochemical pActivity 4.6
- ABCB1A: cellular pActivity 4.3
- AGTR1 (angiotensin II receptor type 1): biochemical pActivity 4.45
- SCN5A (sodium voltage-gated channel alpha subunit 5): cellular pActivity 4.69
- CYP3A4 (cytochrome P450 family 3 subfamily A member 4): inhibitor; biochemical pActivity 7.0; cellular pActivity 7.8
- CYP2D6 (cytochrome P450 family 2 subfamily D member 6 (gene/pseudogene)): biochemical pActivity 5.64; cellular pActivity 4.3
- NPSR1 (neuropeptide S receptor 1): biochemical pActivity 4.9
- TAS2R14 (taste 2 receptor member 14): agonist
- UGT1A1 (UDP glucuronosyltransferase family 1 member A1): inhibitor; biochemical pActivity 5.77; cellular pActivity 5.64
- AVPR1A (arginine vasopressin receptor 1A): biochemical pActivity 5.17; cellular pActivity 5.11
- CYP3A7 (cytochrome P450 family 3 subfamily A member 7): biochemical pActivity 5.96
- ERVW-4 (endogenous retrovirus group W member 4): inhibitor; biochemical pActivity 9.43; drug target
- KMT2A (lysine methyltransferase 2A): biochemical pActivity 4.75
- AR (androgen receptor): biochemical pActivity 5.77
- SLC22A2 (solute carrier family 22 member 2): cellular pActivity 4.61
- CYP3A5 (cytochrome P450 family 3 subfamily A member 5): inhibitor; biochemical pActivity 6.92
- TACR1 (tachykinin receptor 1): biochemical pActivity 5.94
- CYP2B6 (cytochrome P450 family 2 subfamily B member 6): biochemical pActivity 5.7
- MEN1 (menin 1): biochemical pActivity 4.75
- ABCC3 (ATP binding cassette subfamily C member 3): cellular pActivity 4.96
- ABCB1 (ATP binding cassette subfamily B member 1): biochemical pActivity 5.82; cellular pActivity 4.86
- PGR (progesterone receptor): biochemical pActivity 5.22
- CYP2C9 (cytochrome P450 family 2 subfamily C member 9): biochemical pActivity 5.34; cellular pActivity 7.8
- SLC47A1 (solute carrier family 47 member 1): cellular pActivity 5.68
- CYP3A43 (cytochrome P450 family 3 subfamily A member 43): biochemical pActivity 5.96
- SLCO1B1 (solute carrier organic anion transporter family member 1B1): cellular pActivity 5.94
- ABCC4 (ATP binding cassette subfamily C member 4 (PEL blood group)): cellular pActivity 4.47
- OPRD1 (opioid receptor delta 1): biochemical pActivity 4.96
- ABCB11 (ATP binding cassette subfamily B member 11): biochemical pActivity 5.66; cellular pActivity 5.71
- RORC (RAR related orphan receptor C): biochemical pActivity 4.85
- TBXAS1 (thromboxane A synthase 1): cellular pActivity 7.12
- ADRA2A (adrenoceptor alpha 2A): cellular pActivity 4.77
- ADRB3 (adrenoceptor beta 3): biochemical pActivity 4.87
- CHRM1 (cholinergic receptor muscarinic 1): cellular pActivity 4.88
- SLC47A2 (solute carrier family 47 member 2): cellular pActivity 4.99
- ADRA1A (adrenoceptor alpha 1A): cellular pActivity 5.02
- MAPT (microtubule associated protein tau): biochemical pActivity 4.4
- OPRK1 (opioid receptor kappa 1): biochemical pActivity 5.44; cellular pActivity 5.06
- HTR2B (5-hydroxytryptamine receptor 2B): cellular pActivity 5.37
- NR1I2 (nuclear receptor subfamily 1 group I member 2): activator; biochemical pActivity 5.85; cellular pActivity 5.4
- SLCO2B1 (solute carrier organic anion transporter family member 2B1): cellular pActivity 5.22
- CYP2C19 (cytochrome P450 family 2 subfamily C member 19): biochemical pActivity 4.9
- MAPK1 (mitogen-activated protein kinase 1): biochemical pActivity 5.4
- SLC22A1 (solute carrier family 22 member 1): cellular pActivity 4.47
- FTL (ferritin light chain): biochemical pActivity 4.5
- TAS2R8 (taste 2 receptor member 8): agonist
